Compound: Metandienone
Species: Homo sapiens
Database: DSigDB
Evidence: PubChem bioassay activity

Targets (5):
- NFE2L2 (NFE2 like bZIP transcription factor 2): Ratio Potency (uM) 18.8322 uM
- TDP1 (tyrosyl-DNA phosphodiesterase 1): Potency 18.8375 uM
- NR3C1 (nuclear receptor subfamily 3 group C member 1)
- ESR1 (estrogen receptor 1): Potency 0.1496 uM; Potency 0.4253 uM; Ratio Potency (uM) 0.623594 uM
- AR (androgen receptor): Potency 0.0067 uM; Ratio Potency (uM) 0.239145 uM; Potency 0.3011 uM
